# PD232123

Organism: Homo sapiens
Source: Probes & Drugs

Targets (10):
- ALDH1A1 (aldehyde dehydrogenase 1 family member A1): biochemical pActivity 5.55
- ALOX12 (arachidonate 12-lipoxygenase, 12S type): biochemical pActivity 4.6
- ALOX15 (arachidonate 15-lipoxygenase): biochemical pActivity 5.4
- FBXO3 (F-box protein 3): biochemical pActivity 5.35
- FFP: biochemical pActivity 5.55
- HPGD (15-hydroxyprostaglandin dehydrogenase): biochemical pActivity 4.55
- HSD17B10 (hydroxysteroid 17-beta dehydrogenase 10): biochemical pActivity 5.3
- KDM4E (lysine demethylase 4E): biochemical pActivity 4.95
- MAPT (microtubule associated protein tau): biochemical pActivity 4.55
- TGR: biochemical pActivity 5.0
